# coenzyme A transmembrane transporter activity

Organism: Saccharomyces cerevisiae S288C
Source: Gene Ontology annotations
Aspect: molecular function
Evidence codes: IBA biological aspect of ancestor; IMP mutant phenotype

Enables the transfer of coenzyme A from one side of a membrane to the other. Coenzyme A, 3'-phosphoadenosine-(5')diphospho(4')pantatheine, is an acyl carrier in many acylation and acyl-transfer reactions in which the intermediate is a thiol ester.

Genes annotated directly (1):
- LEU5 (coenzyme A transporter): enables, IMP PMID:11158296; IBA

Identifier: GO:0015228
Parent terms: is a organophosphate ester transmembrane transporter activity; is a nucleobase-containing compound transmembrane transporter activity; is a sulfur compound transmembrane transporter activity
